Organism: Homo sapiens
Source: Rat Genome Database disease ontology annotations
Evidence codes: IAGP association of genotype and phenotype

Genes annotated directly (1):
- MYBPC1 (myosin binding protein C1): IAGP from ClinVar; IAGP from OMIM; IAGP from ClinVar PMID:18414213; 2 more

Disease: distal arthrogryposis type 1B
A distal arthrogryposis type 1 that has material basis in heterozygous mutation in the MYBPC1 gene on chromosome 12q23.2.
Identifier: DOID:0111598
Synonyms: DA1B
Parent terms: is a autosomal dominant disease; is a distal arthrogryposis type 1
